microRNA set: positive regulation of amyloid-beta clearance (GO:1900223)
Species: Homo sapiens
Database: miEAA, GO Annotations indirect mature

microRNAs (108):
hsa-miR-506-3p, hsa-miR-6843-3p, hsa-miR-148b-3p, hsa-miR-3659, hsa-miR-509-5p, hsa-miR-145-5p, hsa-miR-503-3p, hsa-miR-6768-3p, hsa-miR-338-5p, hsa-miR-5093, hsa-miR-6848-3p, hsa-miR-6821-3p, hsa-miR-106a-5p, hsa-miR-6767-3p, hsa-miR-519b-3p, hsa-miR-4325, hsa-miR-124-3p, hsa-miR-95-5p, hsa-miR-4454, hsa-miR-20b-5p, hsa-miR-584-3p, hsa-miR-378a-5p, hsa-miR-7703, hsa-miR-588, hsa-miR-3187-3p,
hsa-miR-3609, hsa-miR-4753-5p, hsa-miR-199a-3p, hsa-miR-197-3p, hsa-miR-616-5p, hsa-miR-7156-3p, hsa-miR-340-5p, hsa-miR-3174, hsa-miR-4662a-5p, hsa-miR-4716-5p, hsa-miR-4418, hsa-miR-4668-3p, hsa-miR-574-5p, hsa-miR-148a-3p, hsa-miR-4755-3p, hsa-miR-6501-3p, hsa-miR-509-3-5p, hsa-miR-20a-5p, hsa-miR-526b-3p, hsa-miR-335-5p, hsa-miR-300, hsa-miR-34a-5p, hsa-miR-548x-5p, hsa-miR-1184, hsa-miR-7153-3p,
hsa-miR-545-3p, hsa-miR-372-5p, hsa-miR-135a-5p, hsa-miR-9-5p, hsa-miR-3691-3p, hsa-miR-3663-5p, hsa-miR-4658, hsa-miR-142-5p, hsa-miR-140-3p, hsa-miR-373-5p, hsa-miR-519d-3p, hsa-miR-548s, hsa-miR-4435, hsa-miR-383-3p, hsa-miR-4781-3p, hsa-miR-7977, hsa-miR-1908-5p, hsa-miR-5186, hsa-miR-371a-5p, hsa-miR-767-5p, hsa-miR-429, hsa-miR-519c-3p, hsa-miR-4796-3p, hsa-miR-205-5p, hsa-miR-4701-5p,
hsa-miR-6507-5p, hsa-miR-519a-3p, hsa-miR-615-3p, hsa-miR-3688-3p, hsa-miR-649, hsa-miR-548aj-5p, hsa-miR-126-3p, hsa-miR-342-3p, hsa-miR-4293, hsa-miR-6721-5p, hsa-miR-144-5p, hsa-miR-146a-5p, hsa-miR-1228-3p, hsa-miR-106b-5p, hsa-miR-138-2-3p, hsa-miR-3613-3p, hsa-miR-1-3p, hsa-miR-548f-5p, hsa-miR-26b-5p, hsa-miR-6131, hsa-miR-1468-3p, hsa-miR-17-5p, hsa-miR-548g-5p, hsa-miR-24-3p, hsa-miR-584-5p,
hsa-miR-5590-3p, hsa-miR-6790-3p, hsa-miR-548aw, hsa-miR-6790-5p, hsa-miR-548ah-5p, hsa-miR-371b-5p, hsa-miR-93-5p, hsa-miR-199a-5p
